# scavenger receptor binding (GO:0005124)

Organism: Homo sapiens
Source: miEAA, GO Annotations indirect mature

microRNAs (37):
hsa-miR-1200 hsa-miR-1236-3p hsa-miR-1248 hsa-miR-125a-3p hsa-miR-128-3p hsa-miR-1302 hsa-miR-191-5p hsa-miR-216a-3p hsa-miR-3074-5p hsa-miR-3140-5p hsa-miR-3160-3p hsa-miR-3681-3p hsa-miR-371a-5p hsa-miR-371b-5p hsa-miR-372-5p hsa-miR-373-5p hsa-miR-378a-5p hsa-miR-3934-5p hsa-miR-4298 hsa-miR-4427 hsa-miR-4487 hsa-miR-4648 hsa-miR-4735-5p hsa-miR-4757-5p hsa-miR-4795-5p
hsa-miR-5088-3p hsa-miR-558 hsa-miR-616-5p hsa-miR-640 hsa-miR-6733-3p hsa-miR-6744-3p hsa-miR-6778-3p hsa-miR-6790-3p hsa-miR-6821-3p hsa-miR-6878-3p hsa-miR-7152-5p hsa-miR-764
